Organism: Bos taurus
Source: Gene Ontology annotations
Aspect: molecular function
Evidence codes: IBA biological aspect of ancestor; IEA electronic annotation; IPI physical interaction

Genes annotated directly (2):
- NRXN1 (neurexin 1): enables, IPI with UniProtKB:Q62765 PMID:19730411; IBA
- SNTG2 (syntrophin gamma 2): enables, IEA

GO term: neuroligin family protein binding
Binding to a member of the neuroligin protein family, neuronal cell surface proteins that mediate synapse formation.
Identifier: GO:0097109
Parent terms: is a signaling receptor binding
